posterior polymorphous corneal dystrophy 1
Homo sapiens, Rat Genome Database disease ontology annotations

A posterior polymorphous corneal dystrophy that has material basis in autosomal dominant inheritance of mutation in the OVOL2 gene on chromosome 20p11.23.

Identifier: DOID:0110855
Synonyms: CHED1; corneal endothelial dystrophy 1; corneal endothelial dystrophy 1, autosomal dominant; hereditary polymorphous posterior corneal dystrophy; Maumenee corneal dystrophy; OVOL2-related condition
Parent terms: is a autosomal dominant disease; is a posterior polymorphous corneal dystrophy
Evidence codes: EXP inferred from experiment; IAGP association of genotype and phenotype

Genes annotated directly (4):
- OVOL2 (ovo like zinc finger 2): EXP from CTD PMID:26749309; IAGP from ClinVar; IAGP from OMIM; 2 more
- SLC4A11 (solute carrier family 4 member 11): IAGP from ClinVar PMID:25182519
- VSX1 (visual system homeobox 1): IAGP from ClinVar; IAGP from ClinVar PMID:11978762; IAGP PMID:16384943; 3 more
- ZEB1 (zinc finger E-box binding homeobox 1): IAGP from ClinVar PMID:25741868
